Structure: ABarapapaap
Species: Caenorhabditis elegans
Database: Alliance of Genome Resources curated wild-type expression
Description: embryonic cell
Identifier: WBbt:0006402
Parent terms: is a embryonic cell

Genes expressed here (2):
- egl-18 (Putative transcription factor egl-18): (Nematoda Life Stage, in situ reporter) PMID:11532911
- elt-6 (Transcription factor elt-6): (Nematoda Life Stage, in situ reporter) PMID:11532911
